renal vesicle
Danio rerio, FishEnrichr library Anatomy GeneRIF

Set type: genes linked to the term through PubMed papers that mention both

Genes (19):
trappc11 pax8 pax2a frem2b 192346 nf2b fras1 ahi1 bbs9 vps39 arl6 nphp4 frem1b frem2a frem3 bbs1 poc1b frem1a vps18
